C6orf132 (Homo sapiens): relations recorded in curated interaction databases

C6orf132 interacts with ACE2 (BioGRID) [PMID 34709727]; ACTB (BioGRID) [PMID 34079125]; BAIAP2 (BioGRID) [PMID 33961781]; CDH1 (BioGRID) [PMID 25468996]; CIT (BioGRID) [PMID 31586073]; DCPS (BioGRID) [PMID 29478914]; ESR1 (IntAct/BioGRID) [PMID 31527615]; EZR (IntAct/BioGRID) [PMID 29568061, 34079125]; KEAP1 (IntAct/BioGRID) [PMID 35044719]; MAPRE3 (BioGRID) [PMID 34079125]; PFN1 (BioGRID) [PMID 34079125]; PRPH (BioGRID) [PMID 34079125]; RDX (BioGRID) [PMID 34079125]; RNF43 (BioGRID) [PMID 34702444]; SFN (IntAct/BioGRID) [PMID 36931259]; TOP3B (BioGRID) [PMID 35748872]; VASP (BioGRID) [PMID 34079125]; YWHAB (IntAct/BioGRID) [PMID 36931259]; YWHAE (IntAct/BioGRID) [PMID 36931259]; YWHAG (IntAct/BioGRID) [PMID 36931259]; YWHAH (IntAct/BioGRID) [PMID 36931259]; YWHAQ (IntAct/BioGRID) [PMID 36931259]; YWHAZ (IntAct/BioGRID) [PMID 36931259].